Organism: Homo sapiens
Source: MSigDB 2026.2.Hs, GO biological process

Members (13):
- CYP26B1 (cytochrome P450 family 26 subfamily B member 1)
- DLL1 (delta like canonical Notch ligand 1)
- GLI2 (GLI family zinc finger 2)
- HES5 (hes family bHLH transcription factor 5)
- HOXA9 (homeobox A9)
- HOXB9 (homeobox B9)
- HOXC9 (homeobox C9)
- HOXD9 (homeobox D9)
- IRX1 (iroquois homeobox 1)
- IRX2 (iroquois homeobox 2)
- IRX3 (iroquois homeobox 3)
- OSR1 (odd-skipped related transcription factor 1)
- SIX3 (SIX homeobox 3)

Gene list: GOBP_PROXIMAL_DISTAL_PATTERN_FORMATION
proximal/distal pattern formation
Exact source: GO:0009954
